transforming growth factor-beta signaling pathway
Rattus norvegicus, Rat Genome Database Pathway Ontology annotations

The transforming growth factor-beta (TGF-beta) signaling pathway regulates numerous cellular processes such as proliferation, differentiation, migration and cell death. The SMAD-dependent pathway represents the core signaling cascade mediated by the TGF-beta superfamily. Mutations in the TGF-beta family are responsible for a number of human diseases.

Identifier: PW:0000206
Parent terms: is a transforming growth factor-beta superfamily mediated signaling pathway
Child terms with annotated genes: transforming growth factor-beta Smad dependent signaling pathway (66); altered transforming growth factor-beta signaling pathway (7)
Evidence codes: IDA direct assay; IMP mutant phenotype; ISO sequence orthology

Genes annotated directly (3):
- Cav1 (caveolin 1): IMP PMID:29069575
- Park7 (Parkinsonism associated deglycase): IDA PMID:29069575
- Tsc2 (TSC complex subunit 2): ISO PMID:15066998

Further genes annotated to more specific terms (65):
Skil, Arrb2, Runx3, Fkbp1a, Foxo3, Rnf111, Bambi, Xiap, Ctnnb1, Strap, Ppp2r2a, Dcn, Foxo1, Smad4, Ppp2ca, Smad2, Tgfbr2, Rhoa, Yap1, Rps6kb1, Sptbn1, Crebbp, Eif2a, Atf3, Tgfbr1,
Zfyve9, Map3k7, Smurf1, Pml, Tgfb2, Shc1, Wwp1, Creb1, Itch, Axin1, Tgfbrap1, Ccn2, Pdpk1, Zfyve16, Ywhae, Runx1, Ocln, Smurf2, Foxh1, Grb2, Ppp2cb, Tab2, Tab1, Nedd4l, Tgfb3,
Dynlrb1, Ppp1r15a, Pard6a, Dact2, Smad7, Sos1, Foxo4, Daxx, Ppp1ca, A2m, Tgfbr3, Smad3, Runx2, Camk2a, Tgfb1
